# negative regulation of striated muscle cell apoptotic process

Organism: Canis lupus familiaris
Source: Gene Ontology annotations
Aspect: biological process
Evidence codes: IEA electronic annotation

Any process that decreases the rate or extent of striated muscle cell apoptotic process, a form of programmed cell death induced by external or internal signals that trigger the activity of proteolytic caspases whose actions dismantle a striated muscle cell and result in its death.

Genes annotated directly (2):
- BAG3 (BAG cochaperone 3): involved in, IEA
- HSF4 (heat shock transcription factor 4): involved in, IEA

Further genes annotated to more specific terms (7):
ADRB2, ATP5IF1, GATA4, HAND2, NUPR1, PDPK1, PPP1R10

Identifier: GO:0010664
Synonyms: down regulation of striated muscle cell apoptosis; down-regulation of striated muscle cell apoptosis; downregulation of striated muscle cell apoptosis
Parent terms: is a negative regulation of muscle cell apoptotic process; is a regulation of striated muscle cell apoptotic process
Regulates: negatively regulates striated muscle cell apoptotic process
Child terms with annotated genes: negative regulation of cardiac muscle cell apoptotic process (8)
